microRNA set: positive regulation of viral translation (GO:1904973)
Species: Homo sapiens
Database: miEAA, GO Annotations indirect mature

microRNAs (72):
- hsa-miR-2355-3p
- hsa-miR-25-3p
- hsa-miR-200b-5p
- hsa-miR-4451
- hsa-miR-196a-3p
- hsa-miR-6860
- hsa-miR-455-3p
- hsa-miR-3942-5p
- hsa-miR-1205
- hsa-miR-1827
- hsa-miR-802
- hsa-miR-3927-3p
- hsa-miR-505-3p
- hsa-miR-200b-3p
- hsa-miR-299-5p
- hsa-miR-6512-3p
- hsa-miR-101-3p
- hsa-let-7e-5p
- hsa-miR-93-3p
- hsa-miR-4684-3p
- hsa-miR-6799-5p
- hsa-let-7d-5p
- hsa-miR-9-5p
- hsa-miR-3187-5p
- hsa-miR-661
- hsa-miR-6807-5p
- hsa-let-7b-5p
- hsa-miR-4703-5p
- hsa-miR-4458
- hsa-miR-19a-3p
- hsa-miR-5697
- hsa-miR-1285-3p
- hsa-miR-149-5p
- hsa-miR-4500
- hsa-miR-19b-3p
- hsa-let-7f-5p
- hsa-let-7i-5p
- hsa-miR-17-3p
- hsa-let-7g-5p
- hsa-miR-6511a-5p
- hsa-miR-106a-3p
- hsa-miR-5189-5p
- hsa-miR-1247-3p
- hsa-miR-6831-5p
- hsa-miR-550b-2-5p
- hsa-miR-30d-5p
- hsa-let-7a-5p
- hsa-miR-1184
- hsa-miR-3158-5p
- hsa-miR-582-5p
- hsa-miR-23b-3p
- hsa-miR-6849-3p
- hsa-miR-30e-5p
- hsa-miR-377-5p
- hsa-miR-6720-5p
- hsa-miR-6504-3p
- hsa-let-7c-5p
- hsa-miR-939-3p
- hsa-miR-1910-3p
- hsa-miR-34a-5p
- hsa-miR-548ao-3p
- hsa-miR-181a-5p
- hsa-miR-612
- hsa-miR-633
- hsa-miR-30b-5p
- hsa-miR-6086
- hsa-miR-103a-3p
- hsa-miR-224-3p
- hsa-miR-885-5p
- hsa-miR-107
- hsa-miR-98-5p
- hsa-miR-1227-3p
